Organism: Rattus norvegicus
Source: miEAA, Cellular miRNAome Highly expressed mature

microRNAs (11):
rno-let-7b-5p rno-let-7c-5p rno-let-7e-5p rno-miR-125a-5p rno-miR-127-3p rno-miR-181a-5p rno-miR-28-3p rno-miR-423-3p rno-miR-423-5p rno-miR-92a-3p rno-miR-92b-3p

microRNA set: Highly expressed in Pancreas epithelial like
